# hypogonadotropic hypogonadism 14 with or without anosmia

Organism: Xenopus laevis
Source: Alliance of Genome Resources disease annotations
Evidence codes: IEA electronic annotation

A hypogonadotropic hypogonadism that has material basis in heterozygous mutation in the WDR11 gene on chromosome 10q26.

Associated genes (1):
- wdr11.L (WD repeat domain 11 L homeolog): implicated via orthology, IEA based on WDR11 (Hsa)

Identifier: DOID:0090087
Synonyms: HH14
Parent terms: is a autosomal dominant disease; is a hypogonadotropic hypogonadism; is a Olfaction Disorders
